cone photoreceptor disc membrane
Homo sapiens, Gene Ontology annotations

Stack of disc membranes located inside a cone photoreceptor outer segment, and containing densely packed molecules of opsin photoreceptor proteins that traverse the lipid bilayer. Cone disc membranes arise as evaginations of the ciliary membrane during the development of the cone outer segment and remain contiguous with the ciliary membrane.

Identifier: GO:0120201
Parent terms: is a ciliary membrane; is a photoreceptor disc membrane
Aspect: cellular component
Evidence codes: IC inferred by curator; IDA direct assay; IEA electronic annotation; ISS sequence or structural similarity; TAS traceable author statement

Genes annotated directly (13):
- OPN1SW (opsin 1, short wave sensitive): is active in, IC PMID:31380578
- OPN1LW (opsin 1, long wave sensitive): is active in, ISS (part of retinal cone cell)
- CNGB3 (cyclic nucleotide gated channel subunit beta 3): is active in, ISS (part of retinal cone cell)
- OPN1MW3 (opsin 1, medium wave sensitive 3): is active in, IC PMID:20579627; ISS (part of retinal cone cell)
- GNAT2 (G protein subunit alpha transducin 2): is active in, IDA PMID:2534964; IDA (part of retinal cone cell) PMID:2534964
- RGS9 (regulator of G protein signaling 9): is active in, ISS (part of retinal cone cell)
- CNGA3 (cyclic nucleotide gated channel subunit alpha 3): is active in, ISS (part of retinal cone cell)
- RGS9BP (regulator of G protein signaling 9 binding protein): is active in, IC (part of retinal cone cell) PMID:11262419; TAS (part of retinal cone cell) PMID:12119397
- GNB5 (G protein subunit beta 5): is active in, ISS (part of retinal cone cell)
- OPN1MW2 (opsin 1, medium wave sensitive 2): is active in, IC PMID:20579627; ISS (part of retinal cone cell)
- PDE6H (phosphodiesterase 6H): located in, ISS; IEA
- PDE6C (phosphodiesterase 6C): located in, ISS; IEA
- OPN1MW (opsin 1, medium wave sensitive): is active in, IC PMID:20579627
